# HAEMATOXYLIN PENTAACETATE

Organism: Homo sapiens
Source: Probes & Drugs

Targets (4):
- LMNA (lamin A/C): biochemical pActivity 4.45
- MAPK1 (mitogen-activated protein kinase 1): biochemical pActivity 5.12
- MAPT (microtubule associated protein tau): biochemical pActivity 5.12
- THRB (thyroid hormone receptor beta): biochemical pActivity 5.15
